Organism: Mus musculus
Source: Enrichr library Allen Brain Atlas 10x scRNA 2021
Set type: marker genes of a cell type
Resource: https://portal.brain-map.org/

Up-regulated or higher (14):
- 1500009L16Rik (RIKEN cDNA 1500009L16 gene)
- Grp (gastrin releasing peptide)
- Cdc5l (cell division cycle 5-like)
- Fabp3 (fatty acid binding protein 3, muscle and heart)
- Gm28905 (predicted gene 28905)
- Il11ra1 (interleukin 11 receptor subunit alpha 1)
- Rnpep (arginyl aminopeptidase (aminopeptidase B))
- Slc17a6 (solute carrier family 17 (sodium-dependent inorganic phosphate cotransporter), member 6)
- Slc35d1 (solute carrier family 35 (UDP-glucuronic acid/UDP-N-acetylgalactosamine dual transporter), member D1)
- Stard5 (StAR related lipid transfer domain containing 5)
- Tmtc1 (transmembrane and tetratricopeptide repeat containing 1)
- Traip (TRAF-interacting protein)
- Unc13b (unc-13 homolog B)
- Xkr6 (XK related 6)

Down-regulated or lower (22):
- Auts2 (autism susceptibility candidate 2)
- Chrm3 (cholinergic receptor, muscarinic 3, cardiac)
- Cyria (CYFIP related Rac1 interactor A)
- Cit (citron)
- Epha6 (Eph receptor A6)
- Fam171b (family with sequence similarity 171, member B)
- Gabbr2 (gamma-aminobutyric acid type B receptor subunit 2)
- Gabra1 (gamma-aminobutyric acid type A receptor subunit alpha 1)
- Gabra2 (gamma-aminobutyric acid type A receptor subunit alpha 2)
- Gabrb2 (gamma-aminobutyric acid type A receptor subunit beta 2)
- Gpm6b (glycoprotein m6b)
- Kctd16 (potassium channel tetramerisation domain containing 16)
- Ncoa1 (nuclear receptor coactivator 1)
- Nxph1 (neurexophilin 1)
- Pea15a (proliferation and apoptosis adaptor protein 15A)
- Ptk2b (PTK2 protein tyrosine kinase 2 beta)
- Robo2 (roundabout guidance receptor 2)
- Satb2 (special AT-rich sequence binding protein 2)
- Sorbs2 (sorbin and SH3 domain containing 2)
- Tmem132b (transmembrane protein 132B)
- Uggt2 (UDP-glucose glycoprotein glucosyltransferase 2)
- Unc5c (unc-5 netrin receptor C)

Gene list: Mouse 308 L5 NP CTX
